# C4 nucleus pulposus

Organism: Mus musculus
Source: Alliance of Genome Resources curated wild-type expression
Aspect: anatomical structure

Genes expressed here (2):
- Cdh2 (cadherin 2): (TS23, RNA in situ) PMID:21267068
- Rbm48 (RNA binding motif protein 48): (TS23, RNA in situ) PMID:21267068

Identifier: EMAPA:19426
Parent terms: is a nucleus pulposus; part of C4 intervertebral disc
